# RPL14A

Organism: Saccharomyces cerevisiae
Source: YeastEnrichr library PPI Hubs BioGRID 2018
Set type: interaction partners of the named gene

Genes (58):
RKR1, SPB4, SSB2, RPF2, EFG1, PAT1, FAP7, RPN10, SPP382, VID24, RPB3, TMA108, PUF2, ORC1, SRO9, TAF6, PTA1, NAB2, HSP82, RPL16A, NAF1, SBP1, GLC7, RVB2, TOM1,
AHC2, SUS1, TAF12, GIS2, UBP3, SCP160, HFI1, ECM29, BFR1, SLF1, RQC1, SPT20, NOC2, TMA46, GCN5, TAF5, RVB1, CIC1, DSN1, SKP1, MRT4, NOG2, VID30, NOC4, TAF9,
ARB1, VAM6, DHH1, RIX1, BRE5, RLP7, NOP15, SGF73
